renal system process
Danio rerio, Gene Ontology annotations

An organ system process carried out by any of the organs or tissues of the renal system. The renal system maintains fluid balance, and contributes to electrolyte balance, acid/base balance, and disposal of nitrogenous waste products. In humans, the renal system comprises a pair of kidneys, a pair of ureters, urinary bladder, urethra, sphincter muscle and associated blood vessels; in other species, the renal system may comprise related structures (e.g., nephrocytes and malpighian tubules in Drosophila).

Identifier: GO:0003014
Synonyms: excretory system process
Parent terms: is a system process
Child terms with annotated genes: renal sodium ion transport (1); regulation of urine volume (3); micturition (1); renal absorption (4); renal filtration (25); renal tubular secretion (3)
Aspect: biological process
Evidence codes: IBA biological aspect of ancestor; IMP mutant phenotype

Genes annotated directly (2):
- clcn5a (Cl-/H+ antiporter 5a): involved in, IBA
- poc1b (POC1 centriolar protein B): acts upstream of or within, IMP PMID:20008567

Further genes annotated to more specific terms (35):
tyro3, ocrl, klhl3, chrnb4, cd2ap, clvs2, tmem63c, ctnnb1, thsd7aa, abcg2a, farp1, myo1ea, adma, casp9, apol1, tbc1d8b, admb, bbs9, prkacaa, anln, nphs1, lrp2a, abcg2d, tmem234, amn,
kcnq1.1, prkceb, iqgap2, inf2, adm2b, abcg2c, col4a3, gla, myh9a, col4a4
